Disease: hyperlipoproteinemia type V
Species: Danio rerio
Database: Alliance of Genome Resources disease annotations
Description: A severe type of hyperlipidemia, sometimes familial, that is characterized by the elevation of both plasma CHYLOMICRONS and TRIGLYCERIDES contained in VERY-LOW-DENSITY LIPOPROTEINS. Type V hyperlipoproteinemia is often associated with DIABETES MELLITUS and is not caused by reduced LIPOPROTEIN LIPASE activity as in HYPERLIPOPROTEINEMIA TYPE I .
Identifier: DOID:1171
Synonyms: familial hyperlipoproteinemia type 5; familial hyperlipoproteinemia type V; Fredrickson type V lipaemia; hyperchylomicronemia late onset; Hyperchylomicronemia With Hyperprebetalipoproteinemia, Familial; Hyperlipemia, Combined Fat And Carbohydrate Induced
Parent terms: is a familial hyperlipidemia; is a Hypertriglyceridemia; is a Hyperlipoproteinemias
Evidence codes: IEA electronic annotation

Associated genes (3):
- apoa4b.2 (apolipoprotein A4 b, tandem duplicate 2): implicated via orthology, IEA based on APOA5 (Hsa)
- apoa4a (apolipoprotein A4 a): implicated via orthology, IEA based on APOA5 (Hsa)
- apoa4b.1 (apolipoprotein A4 b, tandem duplicate 1): implicated via orthology, IEA based on APOA5 (Hsa)
